# heart

Organism: Homo sapiens
Source: Harmonizome dataset GeneRIF Biological Term Annotations
Set type: biological term
Association: gene-biological term associations from literature-supported statements describing functions of genes
Measurement: association by literature curation

1: A hollow muscular organ of vertebrate animals that by its rhythmic contraction acts as a force pump maintaining the circulation of the blood. 2: A structure in an invertebrate animal functionally analogous to the vertebrate heart. (BRENDA Tissue and Enzyme Source Ontology, BTO_0000562)

Genes (963):
AARS1, ABCA1, ABCB1, ABCC2, ABCC6, ABCD1, ABCG1, ABCG2, ABCG5, ABCG8, ABO, ABRA, ACACA, ACACB, ACE, ACE2, ACTA2, ACTC1, ACTN2, ACTN3, ACVR1, ACY1, ADAM10, ADAM15, ADAMTS10,
ADAMTS13, ADAMTSL3, ADCY6, ADCY9, ADCYAP1, ADGRD1, ADH1B, ADH1C, ADIPOQ, ADM, ADM2, ADORA1, ADORA2A, ADORA3, ADRA1A, ADRA1B, ADRA2A, ADRA2C, ADRB1, ADRB2, ADRB3, AGER, AGT, AGTR1, AGTR2,
AKAP1, AKAP10, AKAP13, AKAP9, AKIP1, AKT1, ALB, ALDH1A2, ALDH2, ALMS1, ALOX15, ALOX5, ALOX5AP, AMPD1, ANG, ANGPT2, ANGPTL2, ANGPTL4, ANGPTL5, ANK2, ANKRD1, ANPEP, ANXA2, ANXA5, AOC3,
APLN, APOA1, APOA4, APOA5, APOB, APOC1, APOC2, APOC3, APOC4, APOE, APOO, APP, AQP2, AR, ARF6, ARHGEF17, ARHGEF25, AS3MT, ATF3, ATM, ATP2A2, ATP2A3, ATP2B4, ATP5PF, ATP6AP2,
ATXN1, ATXN7, ATXN7L3, AVP, AVPR1A, AXL, B2M, B3GAT3, BAG1, BCL2, BDKRB1, BDKRB2, BDNF, BEST1, BFAR, BGN, BIN1, BIRC5, BMP4, BMPR1A, BMPR2, BRCA1, BRINP3, BSG, C3,
C4B, CACNA1C, CACNA1D, CALCA, CALCRL, CALM1, CALR, CAMK2D, CANX, CAPN1, CASP1, CASP8, CASQ1, CASQ2, CAT, CAV3, CBS, CCL2, CCL21, CCL4, CCL5, CCM2, CCN1, CCN2, CCR2,
CCR5, CD14, CD163, CD274, CD34, CD36, CD40LG, CD46, CD55, CDC42, CDH5, CDKN2A, CDKN2B, CDKN2B-AS1, CEBPA, CETP, CFC1, CFH, CFLAR, CHD7, CHGA, CHI3L1, CITED2, CKMT1B, CLDN5,
CLEC11A, CLU, CMA1, CMYA5, CNDP1, CNMD, CNR1, CNR2, COCH, CORIN, CP, CPB2, CPE, CRELD1, CRKL, CRP, CSF3, CSRP3, CST3, CTF1, CTH, CTLA4, CTNNB1, CTSA, CTSG,
CTSL, CUBN, CX3CL1, CX3CR1, CXADR, CXCL10, CXCL12, CXCL16, CXCL8, CXCL9, CXCR4, CXCR6, CYBA, CYBB, CYP11B2, CYP17A1, CYP1A1, CYP27B1, CYP2C19, CYP2C8, CYP2C9, CYP2D6, CYP2J2, CYP3A4, CYP3A5,
CYP4F2, DAB2IP, DDAH1, DDAH2, DEL22Q11.2, DEL9P, DEPP1, DES, DHRS7C, DIO2, DKK1, DLC1, DLG1, DLX5, DMD, DPP4, DPP6, DRD2, DSP, DST, DTX2, DUSP1, DUSP19, DYRK1A, ECE1,
EDN1, EDNRA, EDNRB, EEF1A2, EGFR, EGLN1, EHD3, EIF2AK2, EIF2S1, ELN, ENG, ENPP1, ENTPD1, EPB41, EPHX1, EPHX2, EPO, ERBB2, ERCC5, ESR1, ESR2, ESRRA, F2, F2RL3, F3,
F5, F7, FABP3, FABP4, FADS1, FADS2, FASLG, FCAR, FCGR2A, FCGR3B, FCN3, FGB, FGF10, FGF16, FGF2, FGF21, FGF23, FGF4, FKBP1B, FKRP, FLNA, FLT1, FMR1, FN1, FOCAD,
FOXC1, FOXC2, FOXH1, FOXO1, FOXP1, FOXP3, FOXP4, FRMD4B, FRZB, FSTL1, FSTL3, FTL, FTO, FXN, FXYD1, GAPDH, GATA4, GATA5, GATA6, GATM, GCG, GCKR, GCLM, GDF1, GDF15,
GFAP, GFPT1, GGT1, GHR, GHRL, GJA1, GJA5, GJD3, GLP1R, GLUL, GNA12, GNA13, GNAI1, GNAI2, GNAQ, GNAS, GNB1L, GNB3, GP1BA, GP6, GPER1, GPR22, GREM1, GRK2, GRK5,
GSK3B, GSN, GSTM1, GSTM2, GSTP1, GSTT1, GZMB, HAMP, HAND1, HAND2, HAS2, HAVCR1, HBA1, HBEGF, HCN4, HCRT, HDAC4, HDAC5, HDLCQ1, HEG1, HES7, HEY2, HFE, HGF, HIF1A,
HJV, HLA-B, HLA-DRB1, HLA-G, HMGB1, HMGCR, HMOX1, HNF1A, HOPX, HOXC5, HOXC9, HP, HRC, HSPA1B, HSPA4, HSPA8, HSPB1, HSPD1, HTR1A, HTR2A, HTR2C, HTR4, IAPP, ICAM1, IER3IP1,
IFNG, IFNGR1, IFNGR2, IFNWP5, IFT81, IGF1, IGF2R, IGFALS, IGFBP1, IGFBP3, IGFBP7, IGHE, IL10, IL15, IL16, IL17A, IL18, IL18BP, IL1A, IL1B, IL1R1, IL1RN, IL2, IL27, IL33,
IL33R, IL4, IL5, IL6, IL6R, IL6ST, IL7, IL9, IMPDH1, IMPDH2, INHBA, INS, INSIG1, INSIG2, INSR, IRAK1, IRF8, IRX4, IRX5, ISG15, ISL1, ITGA6, ITGAV, ITGB3, ITLN1,
ITPR2, JAG1, JAK2, JAM3, JARID2, JPH2, JUND, JUP, KAT2B, KCNA3, KCNA5, KCNA7, KCND3, KCNE1, KCNE2, KCNE3, KCNE4, KCNH2, KCNIP2, KCNJ1, KCNJ11, KCNJ5, KCNK3, KCNMA1, KCNN2,
KCNN3, KCNQ1, KDR, KIF6, KISS1, KISS1R, KIT, KITLG, KLF15, KLF4, KLK1, KRAS, KRT1, LAMA1, LAMA4, LAMP1, LATS2, LBH, LCAT, LCE3D, LCN2, LDB3, LDLR, LEP, LEPQTL1,
LEPR, LGALS3, LIMS1, LINC-PINT, LIPC, LIPG, LMNA, LOC100289290, LOX, LPA, LPL, LRG1, LTA, LTBP1, LTBP2, LTC4S, LTF, LUC7L3, LUM, LYRM1, MADD, MALRD1, MAML1, MAOA, MAP4,
MAPK14, MAPKAPK3, MAPT, MBL2, MBL3P, MDH1, MDK, MED13L, MEF2A, MEF2C, MEFV, MESP1, MEST, MGP, MICA, MIF, MIR1-1, MIR1-2, MIR10A, MIR10B, MIR137, MIR143, MIR145, MIR149, MIR150,
MIR155, MIR17HG, MIR181A2, MIR18A, MIR192, MIR194-1, MIR199B, MIR208A, MIR208B, MIR210, MIR212, MIR218-1, MIR223, MIR224, MIR25, MIR30A, MIR34A, MIR34B, MIR423, MIR494, MIR499A, MIR539, MIR548C, MIR665, MLYCD,
MMACHC, MME, MMP1, MMP13, MMP14, MMP2, MMP3, MMP7, MMP8, MMP9, MPO, MRC1, MSRA, MSRB2, MST1, MSTN, MT2A, MTHFD1, MTHFD1L, MTHFR, MTOR, MTR, MTRR, MTTP, MTUS2,
MUC16, MYBPC3, MYDGF, MYF5, MYH3, MYH7, MYH7B, MYL2, MYL4, MYL9, MYOZ2, NAMPT, NCF4, NDRG4, NEWENTRY, NF1, NFATC1, NFATC2, NFE2L2, NFIL3, NFKB1, NFYA, NGF, NIPBL, NISCH,
NKX2-5, NKX2-6, NLRP3, NNT, NOD1, NODAL, NOL3, NOS1, NOS3, NOTCH2, NOX1, NOX4, NOX5, NPC1, NPC1L1, NPPA, NPPB, NPPC, NPR1, NPR2, NPY, NQO1, NR1H3, NR3C1, NR3C2,
NRF1, NRG1, NRIP1, NTN1, NUPR1, NXF5, OGA, OGG1, OPA1, ORAI1, OXT, OXTR, P2RX4, PA2G4, PAK1, PAPPA, PARP1, PAX8, PBX3, PCSK9, PDE11A, PDE3B, PDE4A, PDE4D, PDE5A,
PDGFD, PDGFRA, PDHX, PDIA3, PDK4, PDLIM7, PDPK1, PEBP1, PECAM1, PEPD, PHPT1, PIGF, PIK3CA, PIK3R6, PIM1, PITX2, PKD1L2, PKD2, PKP2, PLA2G2A, PLA2G5, PLA2G6, PLA2G7, PLAT, PLCB1,
PLCB4, PLN, PLXNA2, PNMT, POMC, PON1, PON2, PON3, POPDC1, POSTN, POU5F1, PPARA, PPARD, PPARG, PPARGC1A, PPARGC1B, PPP1R12B, PPP1R14C, PPP1R1A, PPP1R2, PPP2R5C, PPP3CA, PPP3CB, PPRC1, PRKAA1,
PRKAA2, PRKAB1, PRKAB2, PRKACA, PRKAG1, PRKAG2, PRKAR1A, PRKAR2A, PRKCB, PRKD1, PRKG1, PRMT5, PRNP, PROC, PROM1, PTCH1, PTEN, PTGS1, PTGS2, PTH, PTH1R, PTH2R, PTHLH, PTK2B, PTPN11,
PTPN22, PTX3, PUF60, RAB43, RAI1, RAMP1, RAMP2, RAMP3, RANGRF, RAPGEF3, RASL10B, RASSF1, RBP4, RCAN1, REG1A, REN, REST, RETN, RFC1, RGS2, RNF41, RNLS, RO60, RPL23AP28, RTN4,
RUNX3, RYR2, RYR3, S100A1, S100A8, S100A9, S100B, SAA1, SALL4, SCARB1, SCG2, SCN10A, SCN5A, SCO2, SCRIB, SELE, SELENOW, SELL, SELP, SELPLG, SEMA3C, SEMA4D, SENP2, SERPINE1, SERPINF1,
SFTPB, SGK1, SGK3, SGO1, SH3RF2, SHMT1, SHOX2, SIRT1, SIRT6, SLC12A1, SLC12A3, SLC16A12, SLC19A1, SLC22A3, SLC22A4, SLC22A5, SLC25A23, SLC25A4, SLC27A6, SLC2A1, SLC2A4, SLC2A9, SLC44A2, SLC5A5, SLC6A2,
SLC6A4, SLC6A8, SLC7A1, SLC8A1, SLC9A1, SLN, SMAD2, SMAD7, SMC1A, SMC3, SMN2, SNCA, SNRPN, SOAT1, SOD1, SOD3, SORBS1, SOX2, SPON2, SPP1, SRC, SREBF1, SREBF2, SRF, SRI,
ST2, STAT1, STAT3, STAT4, STC1, STK3, STK4, STRA6, STUB1, SUMO1, SUMO4, TAC1, TAFAZZIN, TAS2R50, TBX1, TBX2, TBX20, TBX3, TBX5, TCF21, TCF7L2, TFAP2B, TFR2, TGFB1, TGFBR1,
TGFBR2, THBD, THBS1, THPO, THRA, TIMP1, TIMP2, TIMP3, TIMP4, TJP1, TLL1, TLN1, TLN2, TLR2, TLR4, TLR5, TLR7, TMEM121, TMEM43, TMEM88, TNC, TNF, TNFRSF11B, TNFRSF12A, TNFRSF1A,
TNFRSF1B, TNFRSF8, TNFSF11, TNFSF12, TNFSF4, TNNC1, TNNI1, TNNI2, TNNI3, TNNT1, TNNT2, TP53, TP63, TPM1, TPMT, TPSD1, TRDN, TRIB1, TRIM21, TRIM63, TRIP10, TRPC3, TRPC5, TRPC6, TRPM4,
TSHR, TTN, TTR, TTYH2, TWNK, TXN, TYMS, UBC, UCN, UCN2, UCN3, UCP2, UCP3, UGT1A1, UNC93B1, USF1, UTS2, VAMP8, VCAM1, VCAN, VCL, VDR, VEGFA, VEGFB, VIM,
VKORC1, VWF, XYLT1, YBX1, YY1, ZC3H12A, ZEB2, ZFPM2, ZIC3, ZNF202, ZNF260, ZNF382, ZNF468
